Organism: Mus musculus
Source: miEAA, NPInter mature

microRNAs (13):
mmu-miR-503-5p, mmu-miR-322-5p, mmu-miR-208a-3p, mmu-miR-16-5p, mmu-miR-6353, mmu-miR-15a-5p, mmu-miR-6419, mmu-miR-1907, mmu-miR-497a-5p, mmu-miR-15b-5p, mmu-miR-195a-5p, mmu-miR-6342, mmu-miR-499-5p

microRNA set: NONMMUG009552
